ZNF410 (zinc finger protein 410)
Homo sapiens, ChEA3 tissue library, cervix

Content: genes co-expressed with the factor in samples of this tissue

Co-expressed genes (300):
FABP5P7 MAL2 ZNF625 CSNK1A1 TMEM265 THSD1 CSNK2A1 ZNF256 GPN1 COCH IVL MED27 CERS6 SH3BGRL2 BMS1P10 RP11-423H2.1 CLCA3P ANO1 EHHADH GJB6 GJB5 PRSS3 TUBBP5 FOXA2 LINC00431
CTNNBIP1 TTC5 FHOD3 RNASE7 ABTB3 RPL7L1P1 ZNF883 ATP10D SYNJ2BP ARL2BP GPR15LG AC093616.4 FAM91A1 ZNF718 MALL AC027612.6 MED6 SH3BP1 ZNF525 ANKRD6 FOXD1 CRISPLD1 SCEL ANKRD40 SMOC2
CALM1 ZNF415 EPB41L5 MGAT2 NLRP3P1 CARD11 HOMER2 RP11-255H23.2 STX6 ZNF137P CREB1 MOCS1 OVOL1 RAB27B CXorf49 CXorf49B HOXA1 MAP9 KIAA1191 GNPNAT1 FGF11 FSIP1 RP11-794P6.2 GJB4 RP11-618P13.1
ZNF702P IFNWP19 ZNF699 RP11-453E17.3 ANKEF1 UBE2D2 MNAT1 RCAN3 AP003419.11 HMGN2P36 NALCN PAX8 EHBP1 ANO4 PCDHA12 NTAQ1 IFT70A BMS1 CBY1 CCND2 IFT70B PTENP1 CTD-2583A14.9 C3orf38 RAET1L
STN1 CDH1 ENTPD3 NGFR OR1H1P SORD2P DENND6A PRIM2 SPTLC1P1 RP11-204M4.2 HMGN2P8 RP11-27I1.4 P2RY1 HOXB4 ZNF845 CSNK2A3 SMURF1 HSD17B3 ZFP90 HNRNPA1P57 CT62 AC098826.5 ERICH2 RP11-402P6.9 RAMP2
TTC6 ETNK2 PRELID2 FLG TFCP2L1 MFAP3L NXPH3 RP11-146B14.1 TMEM191A UGT1A6 RP11-611L7.2 MRPS31P4 TMED7-TICAM2 AC092573.2 YTHDF3 ULK4P3 FKBP4P1 KIAA1549L CGNL1 FHL1 OR7E14P HNRNPA1P62 NT5C1B RP11-1223D19.2 SAA1
HOXA3 SYNJ2BP-COX16 HOXB2 SERPINA5 ERVMER34-1 ADIRF TP53TG3D SMAD1 FAM110A ARK2N KDM4D TPTE2P1 OR10Y1P MIPEP AC244489.1 ZFP92 TBC1D14 RPSAP41 UGT2B7 GAS6 TEX21P LRRC8B NCOR1P1 LCE3D ANKRD18EP
PGAP4 PSMF1 ZNF649 CA3 RP11-15H20.8 THBS4 PRSS44P SLC38A3 BRMS1L RNF2 HOXA9 FAM90A1 RASA4CP CSNK1G1 RP11-475I24.9 CTD-2666L21.1 DPY19L4 NBPF3 FAM91A3P AC093724.2 STARD13 RP11-262H14.11 ABLIM3 LGALS9B CKS1BP7
AL450992.6 RP11-611O2.3 HLF OR7E13P SUGT1P1 ERLEC1P1 LMCD1 API5 RP11-848P1.9 CYP4F25P UBE2Q2 RASA4DP UNC119B KCTD16 MAX SCAMP1 HDAC9 FREM1 PKD1L3 KLHL5 IQUB LGALS9C AC092835.2 PTCHD3P1 GS1-259H13.13
EXO5 TMEM62 C6orf47 SPATA20P1 ULK4P2 ENPP7P1 INPP5A PLPPR5 HSD3BP5 AC005822.1 KRT2 HAS2 AC243587.1 HMGN2P5 MTTP RPL23AP14 SMURF2P1 RFPL1 REP15 TSTD3P H2BP1 RP11-211N8.3 BMS1P12 ILK PPP1R2
GLUD1 MUCL3 TPTEP1 UBE2Q2P16 TNNI3K ADAD2 ST13P20 RP11-17M15.2 KCNIP4 WDR89 UBE2L4 RP11-478C6.2 ADH1A GLUD2 LINC03124 KIZ CH17-13I23.3 SMIM10L2A TM4SF18 RFLNA MYL9 HSD3BP4 CD27 MYADM SFTA2
RP11-404P21.9 RP11-844P9.2 GOLGA7B RP11-1277A3.2 MRPL35P3 PCGF3 SBSN RP11-248C1.3 ZNF140 SYT14P1 RP13-33H18.1 LAMP5 RP3-454G6.2 TMEM61 R3HDM2 ADH1C TSSK1B RPL23AP49 PER3 SAA2 RP11-340E6.1 TMEM191B AP002884.2 GLYATL1P1 RGS5
